GO term: guanosine binding
Species: Candida dubliniensis CD36
Database: Gene Ontology annotations
Description: Binding to guanosine.
Identifier: GO:1905108
Parent terms: is a purine ribonucleoside binding
Aspect: molecular function
Evidence codes: IEA electronic annotation

Genes annotated directly (2):
- CD36_28600 (uncharacterized protein): enables, IEA
- CD36_28780 (DNA 5'-adenosine monophosphate hydrolase): enables, IEA
